Anti-phosphatidic acid antibody positivity
Homo sapiens, Human Phenotype Ontology gene annotations

The presence of autoantibodies (immunoglobulins) in the blood circulation that react against phosphatidic acid.

Identifier: HP:0034096
Parent terms: is a Autoimmune antibody positivity

Genes with this phenotype in their diseases (30):
- BANK1 (B cell scaffold protein with ankyrin repeats 1): Systemic lupus erythematosus (ORPHA:536, occasional)
- BLK (BLK proto-oncogene, Src family tyrosine kinase): Systemic lupus erythematosus (ORPHA:536, occasional)
- C4A (complement C4A (Chido/Rodgers blood group)): Systemic lupus erythematosus (ORPHA:536, occasional)
- C4B (complement C4B (Chido/Rodgers blood group)): Systemic lupus erythematosus (ORPHA:536, occasional)
- CR2 (complement C3d receptor 2): Systemic lupus erythematosus (ORPHA:536, occasional)
- CTLA4 (cytotoxic T-lymphocyte associated protein 4): Systemic lupus erythematosus (ORPHA:536, occasional)
- DNASE1 (deoxyribonuclease 1): Systemic lupus erythematosus (ORPHA:536, occasional)
- ETS1 (ETS proto-oncogene 1, transcription factor): Systemic lupus erythematosus (ORPHA:536, occasional)
- FCGR2B (Fc gamma receptor IIb): Systemic lupus erythematosus (ORPHA:536, occasional)
- FCGR3B (Fc gamma receptor IIIb): Systemic lupus erythematosus (ORPHA:536, occasional)
- HLA-DRB1 (major histocompatibility complex, class II, DR beta 1): Systemic lupus erythematosus (ORPHA:536, occasional)
- IGHG1 (immunoglobulin heavy constant gamma 1 (G1m marker)): Systemic lupus erythematosus (ORPHA:536, occasional)
- IL10 (interleukin 10): Systemic lupus erythematosus (ORPHA:536, occasional)
- IRAK1 (interleukin 1 receptor associated kinase 1): Systemic lupus erythematosus (ORPHA:536, occasional)
- IRF5 (interferon regulatory factor 5): Systemic lupus erythematosus (ORPHA:536, occasional)
- ITGAM (integrin subunit alpha M): Systemic lupus erythematosus (ORPHA:536, occasional)
- JAZF1 (JAZF zinc finger 1): Systemic lupus erythematosus (ORPHA:536, occasional)
- KIAA0319L (KIAA0319 like): Systemic lupus erythematosus (ORPHA:536, occasional)
- MECP2 (methyl-CpG binding protein 2): Systemic lupus erythematosus (ORPHA:536, occasional)
- PDCD1 (programmed cell death 1): Systemic lupus erythematosus (ORPHA:536, occasional)
- PTPN22 (protein tyrosine phosphatase non-receptor type 22): Systemic lupus erythematosus (ORPHA:536, occasional)
- PXK (PX domain containing serine/threonine kinase like): Systemic lupus erythematosus (ORPHA:536, occasional)
- SPP1 (secreted phosphoprotein 1): Systemic lupus erythematosus (ORPHA:536, occasional)
- STAT4 (signal transducer and activator of transcription 4): Systemic lupus erythematosus (ORPHA:536, occasional)
- TLR7 (toll like receptor 7): Systemic lupus erythematosus (ORPHA:536, occasional)
- TNFAIP3 (TNF alpha induced protein 3): Systemic lupus erythematosus (ORPHA:536, occasional)
- TNFSF4 (TNF superfamily member 4): Systemic lupus erythematosus (ORPHA:536, occasional)
- TNIP1 (TNFAIP3 interacting protein 1): Systemic lupus erythematosus (ORPHA:536, occasional)
- TREX1 (three prime repair exonuclease 1): Systemic lupus erythematosus (ORPHA:536, occasional)
- UBE2L3 (ubiquitin conjugating enzyme E2 L3): Systemic lupus erythematosus (ORPHA:536, occasional)
